# GOBP_L_SERINE_METABOLIC_PROCESS

Organism: Homo sapiens
Source: MSigDB 2026.2.Hs, GO biological process

L-serine metabolic process

Members (11):
AGXT CBS ENSG00000274276 PHGDH PSAT1 PSPH SDS SDSL SHMT1 SHMT2 SRR

Exact source: GO:0006563
